Progressive Neurological Conditions (part 7 of 15)
Homo sapiens, PanelApp Australia gene panels (green: diagnostic grade; amber: borderline; red: low evidence)

Parent terms: is a Neurology and neurodevelopmental disorders

Genes on the panel, continued:
- HMBS: green, (monoallelic; Porphyria, acute intermittent MIM#176000) PMID:25389600 PMID:18647325; (monoallelic; Porphyria, acute intermittent MIM#176000; MONDO:0008294) PMID:31205461 PMID:20301372; (biallelic; Leukoencephalopathy, porphyria-related, MIM# 620711) PMID:27558376 PMID:34089223
- HMGCL: green, (biallelic; HMG-CoA lyase deficiency, MIM# 246450) PMID:8617516; (biallelic; HMG-CoA lyase deficiency, 246450) PMID:11461194; (biallelic; HMG-CoA lyase deficiency MIM#246450) PMID:25778941 PMID:11129331
- HMGCR: green, (biallelic; autosomal recessive limb-girdle muscular dystrophy (MONDO:0015152), HMGCR-related) PMID:36745799
- HMGCS2: green, (biallelic; HMG-CoA synthase-2 deficiency, MIM# 605911) PMID:33045405; (biallelic; HMG-CoA synthase-2 deficiency MIM#605911) PMID:25778941 PMID:9337379
- HNRNPA1: green, (monoallelic; Amyotrophic lateral sclerosis 20 MIM#615426) PMID:23455423 PMID:34291734; (monoallelic; Myopathy, distal, 3, MIM# 610099; inclusion body myopathy with early-onset Paget disease with or without frontotemporal dementia 3 MONDO:0014179) PMID:23455423 PMID:27066560 | amber, (monoallelic; Inclusion body myopathy with early-onset Paget disease without frontotemporal dementia 3 MIM#615424; Amyotrophic lateral sclerosis 20 MIM#615426) PMID:24612671 PMID:24119545
- HNRNPA2B1: green, (monoallelic; oculopharyngeal muscular dystrophy, MONDO:0008116, OMIM#620460) PMID:23455423 PMID:30279180 | amber, (monoallelic; amyotrophic lateral sclerosis MONDO:0004976) PMID:25299611; (monoallelic; Inclusion body myopathy with early-onset Paget disease with or without frontotemporal dementia 2 MIM#615422) PMID:23455423 PMID:30279180
- HNRNPDL: green, (monoallelic; Muscular dystrophy, limb-girdle, type 1G 609115) PMID:24647604 PMID:31267206
- HNRNPH2: green, (x-linked; Intellectual developmental disorder, X-linked, syndromic, Bain type MIM#300986) PMID:34907471 PMID:33728377
- HNRNPK: amber, (monoallelic; Au-Kline syndrome MIM#616580) PMID:30998304 PMID:26173930
- HNRNPR: green, (monoallelic; Neurodevelopmental disorder with dysmorphic facies and skeletal and brain abnormalities, MIM# 620073) PMID:26795593 PMID:31079900
- HNRNPU: green, (monoallelic; Developmental and epileptic encephalopathy 54 MIM# 617391) PMID:28944577 PMID:28393272
- HOXA1: amber, (biallelic; Bosley-Salih-Alorainy syndrome, MIM#601536 and Athabaskan brainstem dysgenesis syndrome, MIM#601536)
- HPCA: green, (biallelic; Dystonia 2, torsion, autosomal recessive, 224500; MONDO:0009141) PMID:25799108 PMID:30991467
- HPD: green, (both monoallelic and biallelic; Hawkinsinuria MIM#140350; Tyrosinemia, type III MIM#276710) PMID:10942115 PMID:11073718
- HPDL: green, (biallelic; Neurodevelopmental disorder with progressive spasticity and brain white matter abnormalities (NEDSWMA), MIM#619026; Progressive neurological disorder) PMID:32707086
- HPRT1: green, (x-linked; Lesch-Nyhan syndrome; Dystonia) PMID:20301328 | amber, (x-linked; Lesch-Nyhan syndrome) PMID:27858372
- HPS1: green, (biallelic; Hermansky-Pudlak syndrome 1, MIM#	203300)
- HRAS: green, (monoallelic; Costello syndrome, MIM# 218040) PMID:16329078 PMID:16372351
- HS2ST1: green, (biallelic; Neurofacioskeletal syndrome with or without renal agenesis, MIM#619194; Developmental delay and corpus callosum, skeletal, and renal abnormalities) PMID:33159882
- HSD17B10: green, (x-linked; HSD10 mitochondrial disease, MIM# 300438)
- HSD17B4: green, (biallelic; General Leukodystrophy & Mitochondrial Leukoencephalopathy; Peroxisome-Associated Disorders & Zellweger Syndrome); (biallelic; D-bifunctional protein deficiency, AR (MIM#261515); Perrault syndrome 1, AR (MIM#233400)) PMID:27790638
- HSD3B7: green, (biallelic; Bile acid synthesis defect, congenital, 1 MIM#607765; Disorders of bile acid biosynthesis) PMID:11067870 PMID:27604308
- HSPA9: green, (both monoallelic and biallelic; Anaemia, sideroblastic, 4, MIM# 182170; Even-plus syndrome, MIM# 616854) PMID:29884839 PMID:21123823
- HSPB1 (heat shock protein family B (small) member 1): green, (both monoallelic and biallelic; Charcot-Marie-Tooth disease axonal type 2F MONDO:0011687) PMID:21785432 PMID:15122254
- HSPB3 (heat shock protein family B (small) member 3): red, (monoallelic; HMSN, dHMN/dSMA; ?Neuronopathy, distal hereditary motor, type IIC, 613376) PMID:20142617 PMID:27549087
- HSPB8: green, (monoallelic; HMSN, dHMN/dSMA; Neuropathy, distal hereditary motor, type IIA, 158590) PMID:15122253 PMID:15565283; (monoallelic; Myopathy, myofibrillar, 13, with rimmed vacuoles, MIM# 621078; autosomal dominant distal axonal motor neuropathy-myofibrillar myopathy syndrome MONDO:0018773) PMID:32165108 PMID:26718575
- HSPD1: green, (both monoallelic and biallelic; Leukodystrophy, hypomyelinating, 4, MIM# 612233; Spastic paraplegia 13, autosomal dominant, MIM# 605280) PMID:18571143 PMID:27405012; (biallelic; Leukodystrophy, hypomyelinating, 4, MIM# 612233) PMID:18571143 PMID:27405012; (both monoallelic and biallelic; Spastic paraplegia 13, autosomal dominant, 605280; Leukodystrophy, hypomyelinating, 4, 612233) PMID:18571143 PMID:27405012; (both monoallelic and biallelic (but biallelic mutations cause a more severe disease form); Leukodystrophy, hypomyelinating, 4, MIM#	612233; Spastic paraplegia 13, autosomal dominant, MIM#	605280)
- HTRA1: green, (both monoallelic and biallelic; CARASIL syndrome MIM#600142; Cerebral arteriopathy, autosomal dominant, with subcortical infarcts and leukoencephalopathy, type 2 MIM#616779) PMID:29895533 PMID:26063658; (both monoallelic and biallelic; Cerebral arteriopathy, autosomal dominant, with subcortical infarcts and leukoencephalopathy, type 2, 616779; CARASIL syndrome, 600142)
- HTRA2: green, (biallelic; 3-methylglutaconic aciduria, type VIII, MIM#	617248) PMID:27208207 PMID:27696117; (biallelic; 3-methylglutaconic aciduria type 8 MONDO:0044723) PMID:27208207 PMID:27696117; (biallelic; 3-methylglutaconic aciduria, type VIII, MIM# 617248) PMID:27208207 PMID:27696117 | red, (unknown)
- HYAL1: amber, (biallelic; Mucopolysaccharidosis type IX, MIM# 601492; MONDO:0011093) PMID:10339581 PMID:18344557
- HYCC1: green, (biallelic; Hypomyelination and Congenital Cataract; Leukodystrophy, hypomyelinating, 5, 610532) | amber, (biallelic; HMSN; Congenital cataracts, global developmental delay from 1 year, diffuse cerebral hypomyelination on MRI, neuropathy with SNCV)
- IARS2: green, (biallelic; Cataracts, growth hormone deficiency, sensory neuropathy, sensorineural hearing loss, and skeletal dysplasia, MIM#	616007) PMID:28328135 PMID:30419932; (biallelic; Cataracts, growth hormone deficiency, sensory neuropathy, sensorineural hearing loss, and skeletal dysplasia, MIM# 616007) PMID:28328135 PMID:30419932 | red, (biallelic; Cataracts, growth hormone deficiency, sensory neuropathy, sensorineural hearing loss, and skeletal dysplasia	MIM#616007)
- IBA57: green, (biallelic; Multiple mitochondrial dysfunctions syndrome 3, MIM# 615330) PMID:23462291 PMID:25971455; (biallelic; Spastic paraplegia 74, autosomal recessive MIM#616451) PMID:25609768 PMID:30258207; (biallelic; Multiple mitochondrial dysfunctions syndrome 3, MIM#615330) PMID:23462291 PMID:25971455 | red, (biallelic; Multiple mitochondrial dysfunctions syndrome 3 MIM#615330); (biallelic; hereditary spastic paraplegia 74, MONDO:0014644) PMID:39227420 PMID:25609768
- IDH1: red, (other; Ollier disease MONDO:0008145; Maffucci syndromeMONDO:0013808)
- IDH2: green, (monoallelic; D-2-hydroxyglutaric aciduria 2 MIM#613657) PMID:25778941 PMID:27142242; (monoallelic; D-2-hydroxyglutaric aciduria 2, MIM# 613657) PMID:25778941 PMID:27142242
- IDH3A: green, (biallelic; Retinitis pigmentosa 90, MIM#619007) PMID:31012789 PMID:30478029
- IDH3B: amber, (biallelic; Retinitis pigmentosa 46, MIM# 612572) PMID:18806796 PMID:31736247
- IDH3G (isocitrate dehydrogenase (NAD(+)) 3 non-catalytic subunit gamma): green, (x-linked; Retinitis pigmentosa 99, MIM# 301148) PMID:40119724
- IDS: green, (x-linked; Mucopolysaccharidosis II, MIM# 309900; MONDO:0010674) PMID:9921913 PMID:9762601
- IDUA: green, (biallelic; Mucopolysaccharidosis Ih, MIM# 607014; Mucopolysaccharidosis Ih/s, MIM# 607015)
- IER3IP1: green, (biallelic; Microcephaly, epilepsy, and diabetes syndrome, MIM# 614231; Primary microcephaly-epilepsy-permanent neonatal diabetes syndrome, MONDO:0013647) PMID:21835305 PMID:22991235
- IFIH1 (interferon induced with helicase C domain 1): green, (monoallelic; Aicardi-Goutieres syndrome 7, MIM#615846) PMID:24686847 PMID:34185153; (monoallelic; Aicardi-Goutieres syndrome 7 MIM#615846); (monoallelic; Aicardi-Goutieres syndrome 7 MIM#615846) PMID:25243380 PMID:31427910; (monoallelic; Aicardi-Goutieres syndrome 7, MIM#615846) PMID:24686847
- IFRD1: red, (monoallelic; Hereditary spastic paraplegia MONDO:0019064, IFRD1-related) PMID:29362493 PMID:19409521; (monoallelic; Hereditary spastic paraplegia MONDO:0019064, IFRD1-related) PMID:29362493 PMID:28601596; (monoallelic; Hereditary spastic paraplegia MONDO:0019064, IFRD1-related) PMID:29362493
- IGHMBP2: green, (biallelic; HMSN, dHMN/dSMA; Charcot-Marie-Tooth disease, axonal, type 2S 616155) PMID:25439726 | red, (biallelic; Neuronopathy, distal hereditary motor, type VI 604320)
- IKBKG: green, (x-linked; Incontinentia pigmenti, MIM# 308300) PMID:31874111 PMID:35289316
- IMPDH2 (inosine monophosphate dehydrogenase 2): green, (monoallelic; Neurodevelopmental disorder with dystonia)
- INF2 (inverted formin 2): green, (monoallelic; Charcot Marie Tooth disease, dominant intermediate E, 614455; HMSN) PMID:22187985 PMID:30680856
- INPP4A: green, (biallelic; Neurodevelopmental disorder with growth impairment, quadriparesis, and poor or absent speech, MIM# 621354)
- INPP5E: green, (biallelic; Joubert syndrome 1)
- INTS8: red, (biallelic; ?Neurodevelopmental disorder with cerebellar hypoplasia and spasticity MIM#618572)
- IQGAP3: red, (monoallelic; Hereditary neuropathy) PMID:32341455
- IQSEC2: green, (x-linked; Intellectual developmental disorder, X-linked 1, MIM# 309530; Neurodevelopmental disorder, X-linked, with poor or absent speech and behavioral abnormalities, MI) PMID:31415821 PMID:20473311
- IRAG1: red, (unknown)
- IRF2BPL: green, (monoallelic; Neurodevelopmental disorder with regression, abnormal movements, loss of speech, and seizures 618088) PMID:30166628; (monoallelic; Neurodevelopmental disorder with regression, abnormal movement, loss of speech and seizures, 618088) PMID:30057031; (monoallelic; Neurodevelopmental disorder with regression, abnormal movements, loss of speech, and seizures, MIM# 618088) PMID:30057031 PMID:30166628 | amber, (monoallelic; Neurodevelopmental disorder with regression, abnormal movements, loss of speech, and seizures	618088) PMID:30166628
- IRF8: amber, (biallelic; Immunodeficiency 32B, monocyte and dendritic cell deficiency, autosomal recessive, MIM#	226990) PMID:29128673 PMID:35338423
- ISCA1: green, (biallelic; Multiple mitochondrial dysfunctions syndrome 5, MIM#	617613) PMID:28356563 PMID:32092383; (biallelic; Multiple mitochondrial dysfunctions syndrome 5 MIM#617613) PMID:28356563 PMID:32092383
- ISCA2: green, (biallelic; Multiple mitochondrial dysfunctions syndrome 4, MIM# 616370) PMID:25539947 PMID:29297947; (biallelic; Multiple mitochondrial dysfunctions syndrome 4, 616370) PMID:25539947 PMID:29297947
- ISCU: green, (biallelic; Myopathy with lactic acidosis, hereditary, MIM# 255125) PMID:29079705 PMID:18304497; (both monoallelic and biallelic; Myopathy with lactic acidosis, hereditary, MIM# 255125) PMID:29079705 PMID:18304497
- ISG15: green, (biallelic; Immunodeficiency 38 with BG calcification, MIM# 616126) PMID:25307056 PMID:32944031
- ITGB4: red, (biallelic; Epidermolysis bullosa, junctional 5A, intermediate	MIM#619816; Epidermolysis bullosa, junctional 5B, with pyloric atresia MIM#226730)
- ITM2B: green, (monoallelic; Cerebellar ataxia, cataract, deafness, and dementia or psychosis; Danish familial dementia) PMID:10391242 PMID:10781099; (monoallelic; Cerebral amyloid angiopathy MONDO:0005620) PMID:10391242 PMID:10781099 | amber, (monoallelic; ABri amyloidosis MONDO:0008306) PMID:10775542
- ITPA: green, (biallelic; Developmental and epileptic encephalopathy 35, MIM# 616647) PMID:26224535 PMID:19498443; (biallelic; Inosine triphosphatase deficiency MIM#613850; Developmental and epileptic encephalopathy 35 MIM#616647) PMID:27604308 PMID:12384777
- ITPR1: green, (monoallelic; Spinocerebellar ataxia 15 MIM#606658; Spinocerebellar ataxia 29, congenital nonprogressive MIM#117360)
- ITPR3: green, (monoallelic; Charcot-Marie-Tooth disease, demyelinating, type 1J, MIM# 620111; Immunodeficiency 133 with ectodermal dysplasia with or without peripheral neuropathy, MIM# 621) PMID:32949214 PMID:24627108
- JAG1: green, (monoallelic; Peripheral neuropathy) PMID:32065591 PMID:25707699
- JAG2: green, (biallelic; muscular dystrophy, limb-girdle, autosomal recessive 27 MONDO:0030456) PMID:33861953
- JAKMIP1: amber, (monoallelic; Neurodevelopmental disorder (MONDO#0700092), JAKMIP1-related) PMID:29158550 PMID:26627310
- JAM2: green, (biallelic; Basal ganglia calcification, idiopathic, 8, autosomal recessive MIM#618824) PMID:31851307
- JAM3: green, (biallelic; Hemorrhagic destruction of the brain, subependymal calcification, and cataracts, MIM# 613730) PMID:23255084 PMID:21109224
- JARID2: red, (monoallelic; Developmental delay with variable intellectual disability and dysmorphic facies MIM#620098)
- JKAMP: green, (biallelic; Neurodevelopmental disorder with seizures and impaired intellectual and language development, MIM#	621533) PMID:41643666
- JMJD1C: amber, (monoallelic; Intellectual disability (MONDO#0001071), JMJD1C-related) PMID:26181491
- KANSL1: green, (monoallelic; Koolen-De Vries syndrome MIM#610443)
- KARS1 (lysyl-tRNA synthetase 1): green, (biallelic; Leukoencephalopathy with or without deafness (LEPID), MIM#619147; Deafness, autosomal recessive 89, MIM# 613916) PMID:26741492 PMID:31618474; (biallelic; Leukoencephalopathy with or without deafness (LEPID), MIM#619147) PMID:30737337 PMID:31116475; (biallelic; Leukoencephalopathy, progressive, infantile-onset, with or without deafness MIM#619147) PMID:26741492 PMID:31618474; (biallelic; Leukoencephalopathy with or without deafness (LEPID), MIM#619147) PMID:26741492 PMID:31618474 | amber, (biallelic; Charcot-Marie-Tooth disease, recessive intermediate, B (MIM#613641; MONDO:0013338)) PMID:20920668
- KAT5: green, (monoallelic; Neurodevelopmental disorder with dysmorphic facies, sleep disturbance, and brain abnormalities (NEDFASB), MIM#619103; Severe global developmental delay) PMID:32822602
- KAT6A: green, (monoallelic; Arboleda-Tham syndrome MIM#616268)
- KAT8: green, (monoallelic; Intellectual disability; seizures) PMID:31794431
- KATNB1 (katanin regulatory subunit B1): green, (biallelic; Lissencephaly 6, with microcephaly MIM#616212)
- KCNA1 (potassium voltage-gated channel subfamily A member 1): green, (monoallelic; EPISODIC ATAXIA, TYPE 1; myokymia with periodic ataxia) PMID:11026449; (monoallelic; Episodic ataxia/myokymia syndrome, MIM# 160120) PMID:11026449; (monoallelic; Epilepsy; seizures)
- KCNA2: green, (monoallelic; Early infantile encephalopathy 32, MIM#616366) PMID:29050392; (monoallelic; Early infantile encephalopathy 32, 616366) PMID:29050392; (monoallelic; Hereditary spastic paraplegia and ataxia)
- KCNA3: green, (monoallelic; Neurodevelopmental disorder, MONDO:0700092, KCNA3-related) PMID:37964487
- KCNA4: red, (monoallelic; Epilepsy, MONDO:0005027, KCNA4-related) PMID:40472070
- KCNA6: green, (monoallelic; Developmental and epileptic encephalopathy, MONDO:0100620, KCNA6-related) PMID:36318112 PMID:40472070
- KCNAB3: red, (monoallelic; Neurodevelopmental disorder (MONDO#0700092), KCNAB3-related) PMID:37396552 PMID:32990398
- KCNB1: green, (monoallelic; Epileptic encephalopathy, early infantile, 26, MIM# 616056) PMID:31600826 PMID:31513310
- KCNB2: amber, (monoallelic; neurodevelopmental disorder MONDO:0700092, KCNB2-related) PMID:38503299
- KCNC1: green, (monoallelic; Epilepsy, progressive myoclonic 7 (MIM#616187); Intellectual disability) PMID:28145425 PMID:31353862
- KCNC2: green, (monoallelic; Developmental and epileptic encephalopathy 103, MIM# 619913) PMID:32392612 PMID:31972370
- KCNC3: green, (monoallelic; Spinocerebellar ataxia 13 MIM#605259)
- KCND1: green, (x-linked; neurodevelopmental disorder MONDO:0700092, KCND1-related) PMID:38772379
- KCND2: green, (monoallelic; Neurodevelopmental disorder MONDO:0700092, KCND2-related) PMID:24501278 PMID:16934482
- KCND3: green, (monoallelic; Spinocerebellar ataxia 19, MIM#607346) PMID:32823520; (monoallelic; Spinocerebellar ataxia 19, MIM#	607346) PMID:32823520
- KCNH1: green, (monoallelic; Temple-Baraitser syndrome, OMIM:611816 Zimmermann-Laband syndrome 1, OMIM:135500 Intellectual disability Encephalopathy without features of TBS/ZLS)
- KCNH5: green, (monoallelic; Developmental and epileptic encephalopathy 112, MIM# 620537) PMID:36307226
- KCNIP4: red, (unknown; seizures; epilepsy) PMID:33826137
- KCNJ10: green, (biallelic; EAST syndrome MONDO:0013005, SESAME syndrome, MIM# 612780; Disorders of magnesium metabolism); (biallelic; SESAME syndrome, MIM# 612780) PMID:19289823 PMID:19420365; (biallelic; Seizures, Sensorineural Deafness, Ataxia, Mental Retardation, and Electrolyte Imbalance Syndrome; SESAME syndrome, 612780)
- KCNJ11: green, (both monoallelic and biallelic; Diabetes mellitus, transient neonatal, 3 610582; Diabetes, permanent neonatal, with or without neurologic features 606176) PMID:18250167 PMID:11395395 | red, (biallelic; Hyperinsulinemic hypoglycemia, familial, 2 MIM#601820)
- KCNJ15: red, (monoallelic; Parkinson disease, MONDO:0005180, KCNJ15-related) PMID:40566643
- KCNJ2: green, (monoallelic; Andersen syndrome, MIM# 170390) PMID:16217063 PMID:16571646
- KCNJ3: amber, (monoallelic; Epilepsy (MONDO#0005027), KCNJ3-related)
- KCNJ4: green, (monoallelic; Neurodevelopmental disorder, MONDO:0700092, KCNJ4-related) PMID:41830586
- KCNK4: green, (monoallelic; Facial dysmorphism, hypertrichosis, epilepsy, intellectual/developmental delay, and gingival overgrowth syndrome 618381) PMID:30290154
- KCNMA1: green, (monoallelic; Paroxysmal nonkinesigenic dyskinesia, 3, with or without generalized epilepsy, MIM# 609446) PMID:15937479 PMID:26195193; (monoallelic; Paroxysmal nonkinesigenic dyskinesia, 3, with or without generalized epilepsy MIM#609446) PMID:26195193 PMID:15937479; (both monoallelic and biallelic; Paroxysmal nonkinesigenic dyskinesia, 3, with or without generalized epilepsy, MIM# 609446; Cerebellar atrophy, developmental delay, and seizures, MIM# 617643) PMID:15937479 PMID:26195193
- KCNN2: green, (monoallelic; Neurodevelopmental disorder with or without variable movement or behavioural abnormalities, MIM#619725) PMID:33242881; (monoallelic; Dystonia 34, myoclonic, MIM#619724; Neurodevelopmental disorder with or without variable movement or behavioural abnormalities, MIM#619725) PMID:32212350 PMID:33242881
- KCNN3 (potassium calcium-activated channel subfamily N member 3): red, (monoallelic; Zimmermann-Laband syndrome 3 MIM#618658) PMID:31155282
- KCNQ2: green, (monoallelic; Epileptic encephalopathy, early infantile, 7, 613720; Seizures, benign neonatal, 1, 121200) PMID:25959266 PMID:32917465; (monoallelic; Myokymia, MIM# 121200; Seizures, benign neonatal, 1, MIM# 121200) | amber, (monoallelic; Early infantile encephalopathy 7, 613720; Myokymia, 121200) PMID:22169383 PMID:20962009; (monoallelic; Epileptic encephalopathy, early infantile, 7 MIM#613720) PMID:12742592 PMID:32585800
- KCNQ3: green, (monoallelic; Seizures, benign neonatal, 2, MIM# 121201) PMID:33337327 PMID:25524373; (monoallelic; Seizures, benign neonatal, 2, MIM# 121201) PMID:33337327
- KCNQ5: green, (monoallelic; Mental retardation, autosomal dominant 46, MIM# 617601) PMID:28669405 PMID:30359776
- KCNT1: green, (monoallelic; Epilepsy, nocturnal frontal lobe, 5, MIM# 615005; Epileptic encephalopathy, early infantile, 14, MIM# 614959) PMID:23086397 PMID:23086396
- KCNT2: green, (monoallelic; Epileptic encephalopathy, early infantile, 57, MIM#617771; Developmental and epileptic encephalopathy) PMID:29069600 PMID:29740868
- KCTD13: red, (monoallelic; Neurodevelopmental disorder (MONDO#0700092), KCTD13-related)
- KCTD17: green, (monoallelic; Dystonia 26, myoclonic MIM#616398) PMID:25983243 PMID:30642807
- KCTD3: green, (biallelic; Neurodevelopmental disorder MONDO:0700092, KCTD3-related) PMID:29406573
- KCTD7: green, (biallelic; Epilepsy, progressive myoclonic 3, with or without intracellular inclusions (MIM#611726), AR) PMID:33767931 PMID:33970744; (biallelic; Progressive myoclonus epilepsy MONDO:0020074; Neuronal ceroid lipofuscinosis) PMID:36368077 PMID:30295347
- KDM4B: green, (monoallelic; Intellectual developmental disorder, autosomal dominant 65, MIM# 619320; Global developmental delay, intellectual disability and neuroanatomical defects)
- KDM5A: red, (both monoallelic and biallelic; Neurodevelopmental disorder MONDO:0700092, KDM5A-related)
- KDM5C: green, (x-linked; Intellectual developmental disorder, X-linked syndromic, Claes-Jensen type MIM# 300534; MONDO:0010355) PMID:15586325 PMID:32279304; (x-linked; Intellectual developmental disorder, X-linked syndromic, Claes-Jensen type MIM# 300534; MONDO:0010355) PMID:23246292 PMID:32279304
- KDM6A: red, (x-linked; Kabuki syndrome 2	MIM#300867)
- KEL: red, (monoallelic; vein of Galen aneurysm, MONDO:0015196) PMID:30578106 PMID:37978175
- KGD4: amber, (biallelic; Leigh syndrome - MONDO:0009723, MRPS36/KGD4-related) PMID:38685873
- KHK (ketohexokinase): amber, (biallelic; Fructosuria MIM#229800; Disorders of fructose metabolism) PMID:7833921 PMID:27604308
- KICS2: green, (biallelic; Intellectual developmental disorder, autosomal recessive 83, MIM# 621100)
- KIDINS220: green, (monoallelic; Spastic paraplegia, intellectual disability, nystagmus, and obesity, MIM# 617296; MONDO:0015007) PMID:27005418 PMID:29667355
- KIF1A: green, (monoallelic; NESCAV syndrome, MIM# 614255) PMID:21820098 PMID:28708278; (monoallelic; Dystonia; spastic paraplegia) PMID:32096284 PMID:32935419; (biallelic; Hereditary Sensory and Autonomic Neuropathy, Type II; Neuropathy, hereditary sensory, type IIC, 614213) PMID:25265257 PMID:21820098; (biallelic; HSAN/SFN; Neuropathy, hereditary sensory, type IIC, 614213) PMID:21820098 PMID:28708278; 1 more
- KIF1B: red, (monoallelic; Charcot Marie Tooth disease, type 2A1, 118210; HMSN) PMID:11389829 PMID:30126838
- KIF1C: green, (biallelic; Spastic ataxia 2, autosomal recessive, 611302; Spastic ataxia 2, autosomal recessive) PMID:24482476 PMID:24319291; (biallelic; Spastic ataxia 2, autosomal recessive MIM#611302) PMID:24482476 PMID:24319291 | amber, (biallelic; Spastic ataxia 2, autosomal recessive, MIM#	611302) PMID:31413903
- KIF21A: green, (monoallelic; Fibrosis of extraocular muscles, congenital, 1/3B, MIM#135700) PMID:37921537 PMID:39643435
- KIF2A: green, (monoallelic; Cortical dysplasia, complex, with other brain malformations 3, MIM# 615411) PMID:23603762 PMID:27896282
- KIF4A: amber, (x-linked; Intellectual developmental disorder, X-linked 100 MIM#300923) PMID:24812067 PMID:34346154
- KIF5A: green, (monoallelic; Myoclonus, intractable, neonatal	MIM#617235) PMID:27414745 PMID:33681666; (monoallelic; Myoclonus, intractable, neonatal, MIM#617235) PMID:27463701 PMID:27414745; (monoallelic; Hereditary Neuropathies; HMSN) PMID:30057544 PMID:29892902; (monoallelic; Spastic paraplegia 10, autosomal dominant, MIM#	604187) PMID:16489470 PMID:21623771; 1 more | amber, (monoallelic; Spastic paraplegia 10, autosomal dominant MIM#604187) PMID:18853458; (monoallelic; Amyotrophic lateral sclerosis, susceptibility to, 25 MONDO:0060670) PMID:33077544 PMID:36604770 | red, (monoallelic; Myoclonus, intractable, neonatal MIM#617235) PMID:27463701 PMID:27414745
- KIF5C: green, (monoallelic; Cortical dysplasia, complex, with other brain malformations 2, MIM# 615282) PMID:23603762 PMID:23033978
- KIF7: green, (biallelic; Koubert syndrome 12; Acrocallosal syndrome, Schinzel type)
- KIFBP (kinesin family binding protein): red, (biallelic; Goldberg-Shprintzen megacolon syndrome, MIM# 609460) PMID:28277559
- KLC2: green, (biallelic; Spastic paraplegia, optic atrophy, and neuropathy, MIM#609541); (biallelic; Spastic paraplegia, optic atrophy, and neuropathy MIM#609541) PMID:26385635
- KLC4: red, (biallelic; Neurodegeneration, early-childhood-onset, with retinitis pigmentosa, sensorineural hearing loss, and demyelinating peripheral neuropathy, MIM# 621129) PMID:26423925
- KLHL13: red, (x-linked; HMSN) PMID:24627108
- KLHL20: green, (monoallelic; Neurodevelopmental disorder with early-onset seizures, facial dysmorphism, and behavioral abnormalities, MIM# 621390)
- KLHL9: amber, (monoallelic; distal myopathy MONDO:0018949) PMID:20554658 PMID:40818927
- KMT2A: green, (monoallelic; Wiedemann-Steiner syndrome MIM#605130)
- KMT2B: green, (monoallelic; Dystonia 28, childhood-onset , MIM#617284); (monoallelic; early-onset dystonia; Dystonia 28, childhood-onset 617284) PMID:27839873 PMID:27992417 | red, (monoallelic; Dystonia 28, childhood-onset	MIM#617284; Intellectual developmental disorder, autosomal dominant 68 MIM#619934) PMID:37309110
- KMT2C: green, (monoallelic; Kleefstra syndrome 2, MIM# 617768; Neurodevelopmental disorder, MONDO:0700092, KMT2C-related) PMID:39013459
- KMT2D: green, (monoallelic; Kabuki syndrome 1	MIM#147920) PMID:33552639 PMID:28404210
- KMT2E: green, (monoallelic; O'Donnell-Luria-Rodan syndrome, MIM# 618512; Intellectual disability) PMID:31079897
- KPNA3 (karyopherin subunit alpha 3): green, (monoallelic; Spastic paraplegia-88 (SPG88), MIM#620106) PMID:34564892
- KPNA7: red, (biallelic; Neurodevelopmental disorder (MONDO#0700092), KPNA7-related) PMID:24045845 PMID:32179771
- KPTN: green, (biallelic; Mental retardation, autosomal recessive 4, MIM#1615637) PMID:25847626 PMID:24239382
- KRAS: green, (monoallelic; Oculoectodermal syndrome, somatic MIM#600268; Schimmelpenning-Feuerstein-Mims syndrome, somatic mosaic MIM#163200) PMID:37722300
- KRIT1: green, (monoallelic; Cavernous malformations of CNS and retina, 116860; Cerebral cavernous malformations-1, 116860) PMID:10508515 PMID:20301470; (monoallelic; Hyperkeratotic cutaneous capillary-venous malformations associated with cerebral capillary malformations MIM#116860; Cavernous malformations of CNS and retina	M) PMID:35836010 PMID:35444609
- KY: green, (biallelic; Myopathy, myofibrillar, 7 (MIM#617114)) PMID:27484770 PMID:27485408
- KYNU: green, (biallelic; Hydroxykynureninuria MIM#236800; Vertebral, cardiac, renal, and limb defects syndrome 2 MIM#617661) PMID:17334708 PMID:28792876
- L1CAM: green, (x-linked; Hereditary spastic paraplegia, 308840; MASA syndrome, 303350)
- L2HGDH: green, (biallelic; L-2-hydroxyglutaric aciduria, MIM#236792) PMID:29884839 PMID:37995940; (biallelic; L-2-hydroxyglutaric aciduria MIM#236792); (biallelic; L-2-hydroxyglutaric aciduria MIM#236792; organic acidurias) PMID:27604308 PMID:15385440; (biallelic; L-2-hydroxyglutaric aciduria, MIM#	236792); 1 more
- LAMA1: green, (biallelic; Poretti-Boltshauser syndrome; Cerebellar ataxia, intellectual disability, oculomotor apraxia, cerebellar cysts syndrome) PMID:26932191 PMID:25105227
- LAMA2 (laminin subunit alpha 2): green, (biallelic; Muscular dystrophy, congenital, merosin deficient or partially deficient, MIM#	607855; Muscular dystrophy, limb-girdle, autosomal recessive 23	, MIM#618138) PMID:33333793 PMID:34325301; (biallelic; Muscular dystrophy, congenital, merosin deficient or partially deficient, MIM# 607855; Muscular dystrophy, limb-girdle, autosomal recessive 23, MIM# 618138) PMID:30055037
- LAMB1: green, (both monoallelic and biallelic; Cystic leukoencephalopathy) PMID:29888467 PMID:25925986
- LAMC3: green, (biallelic; Cortical malformations, occipital, MIM#614115) PMID:33639934 PMID:21572413
- LAMP2: green, (x-linked; Danon disease, MIM# 300257; MONDO:0010281); (x-linked; Danon disease, MIM# 300257) | amber, (x-linked; Danon disease (MIM#300257)) PMID:27179547 PMID:22541782
- LARGE1: green, (biallelic; Muscular dystrophy-dystroglycanopathy (congenital with brain and eye anomalies), type A, 6 613154; Muscular dystrophy-dystroglycanopathy (congenital with impair) | amber, (biallelic; Muscular dystrophy-dystroglycanopathy (congenital with brain and eye anomalies), type A, 6, MIM#613154; Muscular dystrophy-dystroglycanopathy (congenital with i)
- LARS1: green, (biallelic; Infantile liver failure syndrome 1, MIM# 615438; Seizures) PMID:32699352; (biallelic; Infantile liver failure syndrome 1 MIM#615438; disorder of leucine metabolism) PMID:22607940 PMID:30349989
- LARS2 (leucyl-tRNA synthetase 2, mitochondrial): green, (biallelic; Perrault syndrome 4; Hydrops, lactic acidosis, and sideroblastic anemia, MIM# 617021) PMID:29205794 PMID:32423379; (biallelic; Leukodystrophy) PMID:32442335 PMID:30737337; (biallelic; Perrault syndrome 4; Hydrops, lactic acidosis, and sideroblastic anaemia, MIM# 617021) PMID:29205794 PMID:32423379 | red, (biallelic; Perrault syndrome 4 MIM#615300)
